# fungal-type cell wall

Organism: Aspergillus nidulans FGSC A4
Source: Gene Ontology annotations
Aspect: cellular component
Evidence codes: IBA biological aspect of ancestor; IDA direct assay; IEA electronic annotation; IMP mutant phenotype

A rigid yet dynamic structure surrounding the plasma membrane that affords protection from stresses and contributes to cell morphogenesis, consisting of extensively cross-linked glycoproteins and carbohydrates. The glycoproteins may be modified with N- or O-linked carbohydrates, or glycosylphosphatidylinositol (GPI) anchors; the polysaccharides are primarily branched glucans, including beta-linked and alpha-linked glucans, and may also include chitin and other carbohydrate polymers, but not cellulose or pectin. Enzymes involved in cell wall biosynthesis are also found in the cell wall. Note that some forms of fungi develop a capsule outside of the cell wall under certain circumstances; this is considered a separate structure.

Genes annotated directly (5):
- ANIA_07619 (protein calA): colocalizes with, IDA PMID:17703972
- ivoA (uncharacterized protein): located in, IDA PMID:4347343
- cetA: colocalizes with, IDA PMID:17703972
- ANIA_05660 (protein wscA): located in, IDA PMID:21926329
- ANIA_03112 (protein ugmA): located in, IMP PMID:18935967

Genes annotated directly: is active in, IBA (23):
- ags1 (alpha-1,3-glucan synthase agsB)
- ags2 (alpha-1,3-glucan synthase agsA)
- ANIA_00472 (endo-1,3(4)-beta-glucanase engA)
- ANIA_01573 (pepsin-like aspartic protease)
- ANIA_02445 (CFEM domain-containing protein)
- ANIA_03053 (protein crhD)
- ANIA_03321 (uncharacterized protein)
- ANIA_03730 (1,3-beta-glucanosyltransferase gelC)
- ANIA_03914 (protein crhA)
- ANIA_03925 (glycoside hydrolase family 128 protein)
- ANIA_05357 (CFEM domain-containing protein)
- ANIA_05834 (putative GPI anchored protein)
- ANIA_06487 (pepsin-like aspartic protease)
- ANIA_06948 (protein crhE)
- ANIA_07511 (1,3-beta-glucanosyltransferase gelE)
- ANIA_07871 (glycoside hydrolase family 128 protein)
- bgt1 (1,3-beta-glucanosyltransferase Bgt1)
- btgC
- btgE (protein btgE)
- eglC
- scw4 (protein btgD)
- sun1 (SUN family protein UTH1)
- treA (acid trehalase treA)

Genes annotated directly: is active in, IBA | located in, IEA (6):
- ANIA_00933 (protein crhC)
- ANIA_11152 (glycoside hydrolase family 72 protein)
- aspnd1
- gel1 (1,3-beta-glucanosyltransferase gel1)
- gel2 (1,3-beta-glucanosyltransferase gel2)
- utr2 (chitin transglycosylase crhB)

Genes annotated directly: located in, IEA (8):
- ANIA_01837 (hydrophobin family protein)
- ANIA_06401 (uncharacterized protein)
- ANIA_06795 (cell wall mannoprotein 1 family protein)
- ANIA_07539 (hydrophobin family protein)
- ANIA_08484 (uncharacterized protein)
- ANIA_10326 (cell wall mannoprotein 1 family protein)
- dewA (hydrophobin dewA)
- rodA (hydrophobin rodA)

Further genes annotated to more specific terms (2):
ANIA_04248, ANIA_04636

Identifier: GO:0009277
Parent terms: is a cell wall
Child terms with annotated genes: ascospore wall (2)
